Organism: Mus musculus
Source: miEAA, miRBase Seed family mature

microRNAs (2):
mmu-miR-540-3p, mmu-miR-6915-5p

microRNA set: GGUCAGA
